# GO0043202 lysosomal lumen

Organism: Rattus norvegicus
Source: miEAA, miRWalk GO mature

microRNAs (1):
rno-miR-21-5p
